# HOXA9 (homeobox A9)

Organism: Homo sapiens
Source: UniBind robust binding sites
Method: ChIP-seq peaks with a well-placed motif match, within 1000 bases of a transcription start site; from most of the collection's experiments

Genes with a site, most supported first (1687):
CCDC198, DTNA, MEF2C, LOC105374971, OXR1, RERE, EPS15-AS1, ENSG00000280378, FGGY, RNU6-1176P, CLCA4-AS1, LINC01676, ENSG00000234604, AL078645.1, AC097065.2, KRT18P12, CDC42BPA, AL590483.2, DRC8, USP6NL, RNU6-1141P, ASAH2, ENSG00000289834, LRRTM3, ENSG00000289325,
CTNNA3, RPL21P92, ZNF503-AS1, AGAP11, BMS1P3, ENSG00000272508, LOC102724351, COL17A1, Y_RNA, AMBRA1, SNORA18, SNORA40, MIR1304, RNU4ATAC16P, KLRK1, TAS2R8, AC134349.1, PSMC1P8, PLEKHA5, AC092794.1, AC024940.6, LARP4, HOXC5, MIR615, HOXC4,
TAFA2, ENSG00000289476, USP44, PGAM1P5, ENSG00000228825, ENSG00000280580, ENSG00000261553, SLITRK6, ENSG00000236176, GPC5, GPC5-AS1, AL445649.1, LINC01551, LINC03199, CFL2, LOC124903416, RPS29, RN7SL1, ENSG00000278009, AL139317.3, FBXO34, FBXO34-AS1, KTN1, ENSG00000288928, PCNX1,
AC004825.2, SIPA1L1, LOC124900367, AC021231.1, TMEM87A, GANC, USP3, UBAP1L, MAP2K5, NRG4, ENSG00000285667, ENSG00000272888, ENSG00000289017, AC009159.2, OLA1P2, NF1, AC060766.4, ENSG00000262879, HOXB8, ENSG00000278963, TANC2, ENSG00000271779, MIR302F, AC007998.4, NEDD4L,
ENSG00000235848, FBXO11, PPP1R21, ENSG00000272663, GTF2A1L, RTN4, AC010733.2, AC012368.1, MIR4434, ENSG00000232046, LINC01851, TSGA10, CCDC138, ACTR3-AS1, MAP3K2, DARS1-AS1, RNU6-1275P, AC096589.1, CSRNP3, LINC01116, LINC01117, PDE1A, TFPI, ENSG00000288900, LINC01821,
LOC124906142, MPP4, RNU6-360P, MIR99AHG, LINC01695, FAM230E, ZNRF3, MRTFA, ANKRD28, AZI2, ENSG00000283563, SLMAP, AC126182.3, AC108673.2, MSL2, NCK1, TIPARP, AC080013.3, AC092953.2, CLNK, LIMCH1, AC105389.1, RNU6-931P, MMRN1, BMPR1B,
MIR297, SYNPO2, RNU6-1214P, MIR4799, AC023424.3, CLCN3, AC012055.1, ENSG00000201931, ENSG00000290012, RNU6-335P, CDH12, AC010445.1, ENSG00000279531, RANBP3L, OXCT1, AC010280.1, OCLN, TNPO1, MIR4804, LINC01331, LINC01339, ENSG00000249515, ENSG00000241888, ENSG00000248752, LOC102546299,
MIR5689HG, AL137003.2, ENSG00000283408, SRPK1, ENSG00000217067, PTP4A1, EYS, EEF1A1, ENSG00000229862, TAAR8, AFDN, SDK1-AS1, ENSG00000244167, SNX10-AS1, HOXA4, HOXA3, ENSG00000224322, CREB5, LINC00174, LOC101927269, MIR3666, RNU6-85P, ENSG00000289357, AC100814.1, EYA1,
AC013509.1, ENSG00000260317, SLC26A7, AC084346.1, SNORD77B, PABPC1, RNU6-628P, PTK2, CDKN2B-AS1, OGN, MBNL3, AL512413.1, THAP3, ENSG00000237436, ENSG00000232208, ENSG00000290109, TARDBP, RNU5E-1, AL021155.5, ENSG00000215909, PRDM2, DNAJC16, ENSG00000270620, SZRD1, RPL22P3,
PINK1, MIR6084, HP1BP3, FAM110D, EYA3, RN7SL371P, AL136115.2, EIF3I, AK2, AZIN2, LOC130932201, FOXJ3, OOSP1P1, RNF220, RNU5F-1, RNU5D-1, RNU5E-6P, ELAVL4, RNU6-1026P, C1orf185, KTI12, AL445685.1, ENSG00000285839, TXNDC12-AS1, PATJ,
KANK4, ENSG00000237163, MIER1, LINC01758, AC135803.1, ZZZ3, MIGA1, RNA5SP21, NEXN-AS1, AC103591.3, DNAJB4, PKN2-AS1, CAPNS1P1, ENSG00000229201, EVI5, RN7SL692P, LOC124905716, LOC105379825, BX005019.1, AGL, ENSG00000241073, SARS1, SORT1, RNU7-70P, LINC01356,
ENSG00000228040, HIPK1, RN7SL432P, ATP1A1-AS1, PDZK1, POLR3GL, ANKRD34A, MIR5087, H2BC19P, H2AC18, ENSG00000290791, OTUD7B, CTSS, AL589765.1, ENSG00000235015, ENSG00000227773, KHDC4, PRCC, RPS10P8, AL138899.1, SLAMF1, KLHDC9, LOC100422526, ENSG00000285636, Metazoa_SRP,
XCL1, PIGC, ENSG00000236535, ANGPTL1, ABL2, NMNAT2, PDC-AS1, AL136987.1, LOC107985241, CFH, ENSG00000289697, ASPM, MIR181B1, LINC00862, CAMSAP2, PPP1R12B, ENSG00000203709, AL360091.3, KCNK2, USH2A-AS2, TGFB2, ENSG00000232480, MIR194-1, DISP1, MIR4742,
ENAH, LIN9, ENSG00000183929, NUP133, ENSG00000223635, RNU4-21P, MAP3K21, LNCATV, ENSG00000258082, ENSG00000227962, TBCE, LOC124904559, LGALS8, LGALS8-AS1, ENSG00000252290, GREM2, MIR3123, RGS7, ZBTB18, LINC02669, AL390835.1, FAM107B, MEIG1, ENSG00000228181, MINDY3,
CACNB2, MALRD1, AL590378.1, ARHGAP21, RNA5SP305, SPTLC1P1, RN7SL398P, ENSG00000226412, ELOBP4, CUL2, CREM, PCAT5, DEPP1, LOC102724719, AC016822.1, CISD1, ENSG00000224412, LINC02671, RN7SKP202, ENSG00000232734, ENSG00000224725, ADK, KAT6B, ZNF503, ZNF503-AS2,
RN7SL284P, RNU6-129P, RNU1-19P, LIPJ, LIPK, AL139340.1, AL391704.2, HECTD2, AL365273.1, ENTPD1-AS1, BLNK, ARHGAP19, SLC25A28, AC010789.2, RPS15AP29, SH3PXD2A-AS1, SFR1, ENSG00000234017, AL139407.1, ENSG00000234569, AL731577.2, ENSG00000289280, STIM1, OR51E2, OR51C1,
RNF141, IRAG1-AS1, ZBED5-AS1, AC013762.1, SOX6, ENSG00000254594, SLC5A12, ENSG00000271332, AC110058.1, AL137804.1, ENSG00000227160, PRRG4, FBXO3, AC132216.1, AC024475.1, ENSG00000255007, CKAP5, LRP4-AS1, CELF1, OR9M1P, TIMM10, CLP1, ENSG00000255200, MALAT1, KDM2A,
ENSG00000179038, AP001885.2, NDUFS8, GLTC1, RAB6A, ENSG00000256098, ENSG00000254974, INTS4, ENSG00000270701, PRCP, RNU6-1292P, ENSG00000279056, ENSG00000280385, CHORDC1, ENSG00000280367, FAT3, CCDC82, ENSG00000254555, RN7SKP115, CEP126, CASP5, IL18, ENSG00000254638, MTRF1LP1, NXPE1,
AP000462.1, CADM1-AS1, ENSG00000234268, JAML, NLRX1, SORL1-AS1, RNU4-86P, APLP2, ENSG00000290285, AC004765.1, ENSG00000271500, ENSG00000256837, AC005293.1, CD9, NCAPD2, MRPL51, COPS7A, AC125494.3, ENSG00000288814, LRRC23, GOT2P3, AC091814.1, KLRC4, KLRC1, TAS2R18P,
CREBL2, APOLD1, FAM234B, RNU6-590P, EPS8, RNU6-251P, MIR3974, PIK3C2G, AEBP2, ENSG00000255910, RASSF8, AC023051.1, ENSG00000256557, CCDC91, RNU4-54P, ERGIC2, RPL13AP22, AC121334.3, YAF2, AC025030.2, NELL2, PCED1B-AS1, CCNT1, RHEBL1, RACGAP1,
SLC11A2, RNU6-1273P, AC068987.2, LINC03233, MIR148B, ENSG00000258086, AC079313.2, ENSG00000289854, ATP5F1B, SNORD59A, NACA, NEMP1, R3HDM2, LRIG3, MIRLET7I, LINC01465, ENSG00000257664, RPL36AP41, AC135279.4, RASSF3-AS1, MIR548C, MIR548Z, AC020656.1, PTPRR, TSPAN8,
AC090116.1, TBC1D15, AC090503.2, AC136188.1, ATXN7L3B, NAV3, AC130415.1, ENSG00000258044, AC079598.1, CEP290, AC010201.1, RNU6-148P, AC009522.1, ENSG00000258290, LINC02392, LINC00615, LINC01619, NUDT4, CRADD-AS1, LINC02410, LINC02453, APAF1, IKBIP, GAS2L3, UTP20,
RNA5SP368, GNPTAB, RPL18AP3, AC089985.1, APPL2, PRDM4-AS1, USP30, LOC124903099, TRAFD1, TAOK3, PRKAB1, RNU4-2, ENSG00000213137, ENSG00000257097, ENSG00000255972, MPHOSPH9, IL17D, AL161772.1, LOC101927375, PSPC1P2, CPAP, LINC00427, ENSG00000277319, RXFP2, AL139383.1,
SPART-AS1, RN7SKP1, ENSG00000288542, ENSG00000226519, LINC01198, AL392048.1, LPAR6, ENSG00000277752, AL158195.1, INTS6-AS1, TDRD3, LINC00358, ENSG00000233840, AL512452.1, LOC101927072, RPL37P21, RPL21P109, RNU6-66P, ENSG00000289644, LMO7, AL136442.1, AL158064.1, AL445604.1, AL160154.1, AL356413.1,
MIR4500HG, RPL7L1P1, MIR17HG, ENSG00000282865, MIR548AS, GPC6, AL354811.1, ENSG00000289204, AL138955.1, RNU6-83P, MIR623, ITGBL1, TPP2, LOC105370340, AL354741.1, MIR548AR, AL160396.2, RNASE6, HNRNPC, OR4E2, TRAJ35, TRAJ34, TRAJ24, TRAJ23, TRAJ17,
C14orf93, DCAF11, NRL, LOC100420424, RNU6-1234P, HEATR5A, SRP54, ENSG00000290759, AL162464.1, SLC25A21, SLC25A21-AS1, RNU6-1277P, GEMIN2, RNU6ATAC30P, AL591767.1, RNU6-189P, AL358334.4, AL352979.2, FDPSP3, PELI2, AL138995.1, AL355073.2, TIMM9, KIAA0586, RNU6-398P,
HIF1A, HIF1A-AS3, AL161756.1, ESR2, AL135978.2, ENSG00000274666, SMOC1, LOC646548, ENSG00000252839, RNU6-240P, ENSG00000270576, PTGR2, AC007686.4, ENSG00000258552, CEP128, STON2, ZC3H14, FOXN3, RPL21P11, ENSG00000275198, AL512791.1, ITPK1-AS1, ENSG00000258620, MOK, TNFAIP2,
ENSG00000259717, ENSG00000289917, ENSG00000270591, ENSG00000277867, ENSG00000283273, AC100774.1, FMN1, ANP32AP1, LOC105370769, CDIN1, CCDC9B, RMDN3, OIP5, NUSAP1, NDUFAF1, AC073657.1, AC090510.4, CTDSPL2, AC122108.2, CTXN2, DUT, SLC27A2, ENSG00000259773, AC090971.5, ENSG00000289025,
RAB27A, TEX9, ENSG00000261265, AC084781.2, AC104574.2, AC007950.2, RNU5B-1, DPP8, AC011939.2, DENND4A, MAP2K1, C15orf61, IQCH-AS1, UACA, AC009269.5, LRRC49, NR2E3, PKM, NEO1, TBC1D21, ENSG00000260624, SCAPER, AC090181.2, AC090260.1, HYKK,
AC015871.7, ENSG00000288592, BCL2A1, MESD, AC060809.1, ENSG00000259315, ENSG00000279758, AC103876.1, AC027807.2, ZSCAN2, AC012291.2, AKAP13, MIR5009, ENSG00000289200, AC012409.4, NR2F2-AS1, AC118658.1, MIR4714, TTC23, NME4, TEDC2-AS1, DPPA3P6, AC087190.3, AC027277.2, AC007220.2,
GSPT1, ERCC4, COQ7, AC016597.2, SBK1, LOC124903670, RABEP2, QPRT, AC135050.6, ZNF267, ORC6, ENSG00000260688, N4BP1, ENSG00000289119, ENSG00000279427, CHD9, ENSG00000252569, ENSG00000287909, AMFR, TK2, CKLF, CKLF-CMTM1, UTP4, CHTF8, DERPC,
LOC100420066, AC009032.1, AC009097.3, LINC01572, ENSG00000279591, FA2H, AC009054.1, ENSG00000262583, TMEM231, SNORD33, NUDT7, PKD1L2, ENSG00000279021, MIR7854, IRF8, ENSG00000261226, LOC101927839, RN7SL774P, AC015727.1, RPL26, ENSG00000263809, ENSG00000288750, GAS7, ENSG00000264176, RPL21P122,
RNU11-2P, LINC00670, RNU6-862P, ENSG00000265401, RPL13P12, ENSG00000279200, ENSG00000290655, EPN2-AS1, MTCO1P39, MTND2P12, ENSG00000233098, LYRM9, ENSG00000266202, Vault, FAM222B, LOC101927018, ENSG00000264031, AC104984.3, AC104984.1, BLMH, ENSG00000290928, AC130324.3, ENSG00000290858, EVI2B, ENSG00000265118,
ENSG00000278977, MIR4724, COPRS, C17orf75, MYO1D, SLFN11, KRT222, ENSG00000264058, ENSG00000251439, KRT13, ATP6V0A1, RNU6-406P, MIR2117HG, MIR2117, TMEM101, AC091152.2, LINC02210, ENSG00000289599, AC004477.3, HOXB4, HOXB3, HOXB-AS3, HOXB5, SPOP, DLX4,
MSI2, ENSG00000286732, VEZF1, RNF43, RPL32P32, H3P42, RNU6-623P, BCAS3, BRIP1, MARCHF10, AC006270.1, AC005828.5, AC007448.5, ENSG00000266117, AMZ2, PRKAR1A, KCNJ16, RAB37, JPT1, SUMO2, SEPTIN9, AC145207.6, CLUL1, RNU7-25P, TGIF1,
DLGAP1, LOC121725015, RPL6P27, AP005899.1, GNAL, AP005137.2, SPIRE1, PSMG2, PTPN2, RNU6-702P, CABLES1, ENSG00000285595, AC121320.1, AC006249.1, ENSG00000215492, CCDC178, ZNF397, KIAA1328, LOC101927879, LINC01477, ENSG00000279034, ENSG00000280212, AC120349.1, TCF4, ENSG00000231544,
LOC105372143, RNU6-219P, ENSG00000288828, SEMA6B, RPL7P50, TRMT1, YJU2B, DCAF15, ADGRL1-AS1, AC011509.1, TPM4, ELL, AC092067.1, ZNF714, AC011518.1, ENSG00000267725, FBXO27, CIC, PPP5C, PNMA8B, AP2S1, CARD8, CARD8-AS1, PIH1D1, FUZ,
FPR1, ZSCAN5A-AS1, ZNF304, LOC124900536, RRM2, ROCK2, RNU6-1081P, GREB1, DDX1, ENSG00000223734, AC023137.1, RNU6-370P, ENSG00000232963, ENSG00000237953, SNORD14, ENSG00000187536, SELENOI, ENSG00000286415, FEZ2, GPATCH11, ATL2, SOS1, ENSG00000252473, ENSG00000252804, PREPL,
CAMKMT, AC009236.1, LOC100506235, RNU4-49P, NRXN1, ENSG00000228108, ENSG00000289606, RPL21P33, XPO1, ENSG00000289855, AC092567.1, ENSG00000288986, LINC01873, ENSG00000230525, LINC01812, BMP10, LOC100421347, GFPT1, ADD2, ENSG00000289463, DUSP11, ENSG00000287250, STAMBP, LRRTM4-AS1, AC008067.1,
ENSG00000289076, TGOLN2, ENSG00000290110, SH2D6, ENSG00000290104, ENSG00000283132, ENSG00000230572, ENSG00000232594, ENSG00000273265, MGAT4A, ENSG00000288948, ENSG00000256637, ENSG00000226905, SULT1C4, LIMS1, AC011753.2, ENSG00000231099, POLR1B, ENSG00000234997, ENSG00000224352, FAM168B, GRAMD4P8, MIR128-1, ENSG00000281469, LYPD6B,
ARL5A, AC009227.2, ENSG00000228837, AC008277.1, BAZ2B-AS1, TANK, PSMD14-DT, GRB14, COBLL1, AC019197.1, DHRS9, KLHL41, RAPGEF4, AC017048.2, TTN, ENSG00000234663, LOC124900540, AC093639.2, LOC124900518, MIR561, MIR1245A, MIR1245B, NABP1, ENSG00000233766, SPATS2L,
BZW1, BZW1-AS1, RNU6-312P, CFLAR, MTCO2P16, MTATP6P16, MTND3P16, MTND4LP16, MTND4P29, RNU6-651P, ALS2, ENSG00000226261, AC064836.2, ENSG00000270915, RAPH1, AC016903.1, LOC105373845, CMKLR2, CPO, AC007879.5, ENSG00000229647, MIR4775, AC006994.2, LINC01953, LOC102724849,
LOC105373888, ENSG00000235610, CUL3, AGFG1, RNA5SP121, HTR2B, RNU1-93P, KCNJ13, USP40, LOC124900521, ANKMY1, DUSP28, FAM110A, CDC25B, CENPB, ENSG00000243961, ANKEF1, SLX4IP, AL050403.2, AL132765.2, RIN2, AL121761.1, AL049648.1, ENSG00000279164, ABHD12,
GINS1, ZNF337, ENSG00000226465, RNA5SP481, MIR644A, PROCR, UQCC1, CHD6, SERINC3, AL121888.2, ENSG00000231715, TSHZ2, AL109930.1, VAPB, LIPI, SAMSN1, ENSG00000291291, AJ009632.2, RNU6-426P, AP001172.1, MIRLET7C, ENSG00000229336, FDPSP6, AF241725.1, MIR4759,
GRIK1-AS3, ENSG00000250973, MIS18A, MIS18A-AS1, GART, SON, ITSN1, CRYZL1, RCAN1, DYRK1A, DIP2A-IT1, ADA2, MIR3198-1, ENSG00000281548, SLC2A11, RN7SL757P, CHEK2, Z93930.2, KLHDC7B-DT, ENSG00000289947, ENSG00000199815, LOC124900561, SRGAP3, SRGAP3-AS4, AC022382.2,
PPARG, MKRN2, TMEM40, RBSN, ENSG00000289750, RNU6-922P, RARB, ENSG00000275227, SLC4A7, RPL21P40, POLE4P1, LINC01811, GOLGA4-AS1, CTNNB1, SETD2, ENSG00000227398, ENSG00000280173, COX6CP14, ABHD14A-ACY1, ABHD14A, ENSG00000272305, RFT1, ENSG00000286353, TASOR, ENSG00000239831,
PDHA1P1, MAGI1, EOGT, ENSG00000244513, RN7SL418P, ENSG00000270562, LINC00877, ENSG00000163602, RNU6-1270P, RN7SL751P, GBE1, ENSG00000239519, CSNK2A2IP, ENSG00000285635, IMPG2, SENP7, NFKBIZ, ENSG00000242759, ENSG00000239828, ZBTB20-AS5, ENSG00000288868, ADCY5, ENSG00000244286, AC080005.1, RAB7A,
RNY3P13, LOC124906340, ATP2C1, ENSG00000251011, AC096992.2, ENSG00000244124, PLS1, CHST2, PLSCR4, AC092925.1, LINC02032, CP, SERP1, EIF2A, P2RY14, P2RY12, MME, VEPH1, IFT80, LINC02023, AC124893.1, ENSG00000206120, MECOM, ENSG00000226779, AC007953.1,
PIK3CA, PIK3CA-DT, FXR1, DNAJC19, SOX2-OT, ENSG00000229704, SNORA63B, SNORD2, UTS2B, ATP13A3, LSG1, DLG1, DRC9, RPL35A, AC147067.1, ENSG00000248515, RN7SL16P, RBPJ, LOC124900179, MTCYBP43, RNU7-11P, RHOH, ENSG00000289761, AC106052.1, FIP1L1,
ENSG00000282278, SRD5A3-AS1, CLOCK, EXOC1-AS1, REST, AC019133.1, AC110809.1, CENPC, ENSG00000248547, LOC100289568, ENSG00000249686, AMBN, EPGN, RNU6-1000P, CCDC158, CXCL13, AC073840.1, PLAC8, ENSG00000274154, HELQ, MRPS18C, WDFY3-AS1, NUDT9, SCPPPQ1, MEPE,
MTND1P19, ENSG00000251309, ENSG00000248161, NFKB1, AF213884.3, CXXC4, ENSG00000248778, AIMP1, MIR576, LOC105377366, AC106864.1, ENSG00000196656, RNU6-550P, CCNA2, ENSG00000251526, LINC01091, SCLT1, C4orf33, AC105362.1, ENSG00000249311, RNU6-1074P, CLGN, HHIP-AS1, ENSG00000289314, OTUD4,
ZNF827, ENSG00000279845, TMEM184C, LRBA, SH3D19, FBXW7-AS1, FBXW7, ENSG00000251244, AC104083.1, RNU6-128P, ENSG00000249425, NAF1, RNY4P17, GALNTL6, ENSG00000288025, AC093849.1, GPM6A, ENSG00000250839, RN7SKP67, AC107214.2, AC099343.2, ACSL1, MIR3945HG, LRP2BP, TLR3,
ENSG00000250971, ENSG00000249742, RN7SKP73, ICE1, ICE1-DT, AC034229.4, MARCHF6, ROPN1L, ENSG00000250600, MYO10, LOC646012, LINC02217, CDH18, ENSG00000248766, AC010387.1, MIR580, SLC1A3, RN7SL37P, CPLANE1, CCDC152, MIR581, ENSG00000249069, GZMA, MIR5687, SLC38A9,
ENSG00000214244, PDE4D, PART1, ENSG00000273701, ENSG00000275634, CWC27, RPS2P23, PIK3R1, ENSG00000249352, AC093523.1, RAD17, ENSG00000247993, SNORA47, ZBED3-AS1, PDE8B, AC108482.2, ENSG00000213755, THBS4, ENSG00000251374, AC027338.2, AC114928.1, RNA5SP187, AC093298.2, ENSG00000249776, AC026780.2,
NR2F1, ENSG00000276514, RNU6-308P, RHOBTB3, ENSG00000248202, CHD1, LOC100289230, ENSG00000249017, MACIR, FER, SLC25A46, RPS3AP21, SNORA13, LOC124901051, SNCAIP-AS3, ENSG00000288890, AC113398.2, AC109471.1, ENSG00000249950, RAPGEF6, IL5, AC004775.1, AC010307.3, RPS13P6, CDKL3,
PCDHA5, PCDHA11, AC005609.4, ENSG00000249881, FBXO38, ENSG00000247199, DCTN4, MFAP3, FAM114A2, AC136424.2, CCNG1, AC008662.2, LOC105377730, ENSG00000289085, LINC01411, ENSG00000253520, SQSTM1, RNU1-17P, ZFP62, AL357054.3, GMDS, AL031768.2, SERPINB6, AL031963.1, ENSG00000181355,
LINC02522, NEDD9, RNU1-64P, CD83, DTNBP1, AL022726.1, CDKAL1, KAAG1, AL031775.1, SLC17A2, TRIM38, H4C2, H2AC4, H3C2, BTN3A2, LOC105374988, GUSBP2, H2BC11, H2AC11, PGBD1, LINC00533, ENSG00000225173, KRT18P1, OR2B3, TAP2,
ENSG00000250264, RPL32P1, ENSG00000220643, C6orf89, PRICKLE4, SPATS1, DEFB114, EFHC1, ENSG00000291036, ENSG00000146147, ENSG00000220725, BMP5, DST, AL096709.1, LOC100132834, MIR30A, LOC105377853, RIMS1, ENSG00000223967, RNU1-34P, SENP6, LINC02542, RNU4-72P, ENSG00000216324, ENSG00000289081,
COQ3, ENSG00000287397, AL357315.1, RNU6-344P, AL356859.1, RPS24P12, ENSG00000272476, RNU6-770P, ENSG00000237234, Z99289.3, ENSG00000219758, FO393415.3, TRAPPC3L, ZUP1, FAM184A, ENSG00000277408, AL512283.1, ENSG00000285941, RNF217, YAP1P3, RPL17P23, BMPR1AP1, TAAR6, HBS1L, LOC124901405,
AL023284.4, ENSG00000230533, ENSG00000287820, ENSG00000288714, SHPRH, STXBP5-AS1, LATS1, LOC645967, PLEKHG1, AL450344.2, RNY4P20, DCPH1, RMND1, RNA5SP223, OPRM1, CNKSR3, LOC101928868, TFB1M, SNORD28B, ARID1B, ENSG00000288910, MIR3692, LOC124901447, Z97205.1, UNC93A,
ENSG00000217447, KIF25, SUN1, AC004895.1, LOC100533631, ETV1, MACC1, GIRGL, ENSG00000234513, ENSG00000290025, LINC03095, HOXA9, MIR196B, LOC128966558, LINC01176, NT5C3A, SUGCT-AS1, GLI3, COA1, URGCP, CCM2, AC020743.1, VOPP1, AUTS2, PHTF2,
MAGI2, SEMA3C, ENSG00000233073, AC003092.1, RNU6-1328P, MIR591, DLX6, ENSG00000231764, RNU6-1136P, SRPK2, ENSG00000242154, GPR22, BCAP29, LAMB4, FOXP2, LINC01392, TFEC, TES, MTND4P6, MTCYBP6, LOC100421782, KDM7A, KDM7A-DT, RNA5SP247, RAB19,
AGK, AGK-DT, CNTNAP2-AS1, RNU7-20P, RNY4, NUB1, PRKAG2, ENSG00000290095, CNPY1, AC008060.2, ENSG00000289622, ENSG00000270966, SGCZ, TNFRSF10B, TNFRSF10B-AS1, GNRH1, AC091185.1, FBXO16, HMBOX1, MBOAT4, RNU5A-3P, GSR, RNU6-663P, ENSG00000219491, AC124067.1,
DDHD2, PLPP5, SNORD38D, VDAC3, ENSG00000254131, ENSG00000286837, RNU1-124P, UBE2V2, LOC105375840, AC022182.1, BHLHE22-AS1, ENSG00000253623, RNA5SP268, AC022893.3, AC027018.1, HNF4G, PKIA, RPS5P5, RN7SL308P, AC009902.3, LRRCC1, AC010834.3, AC010834.1, RPS15AP26, RNU6-1209P,
AP003117.2, AC107909.2, RNF19A, RIMS2, RNU7-84P, FER1L6-AS1, AC100871.2, LOC101927588, TMEM65, AC090198.1, MYC, ENSG00000254275, LOC124900269, SMARCA2, RFX3, AL136980.1, NFIB, AL391834.1, MLLT3, RPL7AP48, MIR31, AL157937.1, LINC01239, AL163192.1, LINGO2,
TRBV23OR9-2, RNU6-677P, ENSG00000234680, TMC1, ENSG00000289440, ENSG00000288968, SECISBP2, OMD, RNU2-46P, ZNF510, RNF20, PGAP4, ENSG00000270332, ENSG00000226535, ENSG00000259953, RN7SL430P, INIP, SLC31A2, AL161908.2, FPGS, AL136141.1, ENSG00000226987, AL358781.1, MT-TF, MT-RNR1,
MT-ND1, MT-TL1, MT-ND5, MT-TH, MT-TS2, MT-TL2, MT-ND6, MT-CYB, MT-TE, MT-TT, MT-TP, AKAP17A, LOC124900497, TBL1X, PIGA, SCML2, APOO, ENSG00000289472, AC003659.1, ENSG00000289570, ENSG00000214018, LINC01204, NONO, ENSG00000224208, RNU6-1078P,
XIST, MIR361, DACH2, CPXCR1, RNU6-587P, GPRASP3, LOC107985651, ENSG00000241418, HMGB3P31, ATP11C, ZNF622P1, EEF1A1P31
